# negative regulation of JUN kinase activity (GO:0043508)

Organism: Homo sapiens
Source: miEAA, GO Annotations mature

microRNAs (1):
hsa-miR-92a-3p
